GO term: corticotropin-releasing hormone receptor 2 binding
Species: Gallus gallus
Database: Gene Ontology annotations
Description: Binding to a corticotropin-releasing hormone receptor type 2 (CRHR2). The CRHR2 has several splice variants that are located in sub-cortical areas of the brain and in the periphery.
Identifier: GO:0051431
Synonyms: CRHR2 binding; type 2 corticotropin releasing factor receptor binding; type 2 corticotropin-releasing factor receptor binding
Parent terms: is a corticotropin-releasing hormone receptor binding
Aspect: molecular function
Evidence codes: IBA biological aspect of ancestor; IEA electronic annotation

Genes annotated directly (3):
- LOC121110414 (corticoliberin-like): enables, IBA
- UCN3 (urocortin 3): enables, IEA
- A0A8V1AI14: enables, IEA
